Organism: Drosophila melanogaster
Source: FlyBase gene groups

Acyl-coa oxidases (ACAO) (6):
ACOX1, Acox3, Acox57D-d, Acox57D-p, CG17544, CG4586

Unclassified ch-ch oxidoreductases, oxygen as acceptor (OXRCHCHO-U) (2):
Coprox, Ppox

Gene group: Ch-ch oxidoreductases, oxygen as acceptor (OXRCHCHO)
Identifier: FBgg0000989
Parent terms: subgroup of Ch-ch group oxidoreductases (OXRCHCH)
Child terms with annotated genes: Acyl-coa oxidases (ACAO) (6); Unclassified ch-ch oxidoreductases, oxygen as acceptor (OXRCHCHO-U) (2)
